GO term: lipopolysaccharide biosynthetic process
Species: Escherichia coli K-12
Database: Gene Ontology annotations
Description: The chemical reactions and pathways resulting in the formation of lipopolysaccharides, any of a group of related, structurally complex components of the outer membrane of Gram-negative bacteria.
Identifier: GO:0009103
Synonyms: lipopolysaccharide anabolism; lipopolysaccharide biosynthesis; lipopolysaccharide formation; lipopolysaccharide synthesis; LPS biosynthetic process
Parent terms: is a polysaccharide biosynthetic process; is a lipid biosynthetic process; is a lipopolysaccharide metabolic process; is a carbohydrate derivative biosynthetic process
Child terms with annotated genes: O antigen biosynthetic process (7); lipopolysaccharide core region biosynthetic process (25); keto-3-deoxy-D-manno-octulosonic acid biosynthetic process (4)
Aspect: biological process
Evidence codes: IBA biological aspect of ancestor; IDA direct assay; IEA electronic annotation; IMP mutant phenotype; ISS sequence or structural similarity; TAS traceable author statement

Genes annotated directly (11):
- arnT (lipid IVA 4-amino-4-deoxy-L-arabinosyltransferase): acts upstream of or within, IMP PMID:11535605 | involved in, IBA; IEA
- eptA (phosphoethanolamine transferase EptA): acts upstream of or within, TAS PMID:12184950
- gmhB (D-glycero-beta-D-manno-heptose-1,7-bisphosphate 7-phosphatase): involved in, IBA
- lpxA (acyl-): involved in, IBA
- rfbB (dTDP-glucose 4,6-dehydratase 1): involved in, ISS
- rfbC (dTDP-4-dehydrorhamnose 3,5-epimerase): involved in, ISS
- rfbD (dTDP-4-dehydrorhamnose reductase): involved in, ISS
- rffG (dTDP-glucose 4,6-dehydratase 2): involved in, IDA PMID:7559340
- waaU (putative ADP-heptose:LPS heptosyltransferase 4): acts upstream of or within, IMP PMID:1385388
- wbbK (putative glycosyltransferase WbbK): involved in, IBA; IEA
- wecA (UDP-N-acetylglucosamine--undecaprenyl-phosphate N-acetylglucosaminephosphotransferase): involved in, IDA PMID:11700352; IEA; IBA

Genes annotated directly: involved in, IEA (26):
- arnA (fused UDP-4-amino-4-deoxy-L-arabinose formyltransferase/UDP-glucuronate dehydrogenase)
- arnB (UDP-4-amino-4-deoxy-L-arabinose aminotransferase)
- arnC (undecaprenyl-phosphate 4-deoxy-4-formamido-L-arabinose transferase)
- arnD (putative 4-deoxy-4-formamido-L-arabinose-phosphoundecaprenol deformylase ArnD)
- arnE (undecaprenyl-phosphate-alpha-L-Ara4N flippase - ArnE subunit)
- arnF (undecaprenyl-phosphate-alpha-L-Ara4N flippase - ArnF subunit)
- galF (UTP:glucose-1-phosphate uridylyltransferase, low activity)
- glf (UDP-galactopyranose mutase)
- kdsA (3-deoxy-D-manno-octulosonate 8-phosphate synthase)
- kdsB (3-deoxy-manno-octulosonate cytidylyltransferase)
- kdsC (3-deoxy-D-manno-octulosonate 8-phosphate phosphatase KdsC)
- kdsD (D-arabinose 5-phosphate isomerase KdsD)
- lpxL (lauroyl acyltransferase)
- lpxM (Lipid A biosynthesis myristoyltransferase)
- lpxP (palmitoleoyl acyltransferase)
- lpxT (lipid A-core phosphotransferase)
- ugd (UDP-glucose 6-dehydrogenase)
- waaF (ADP-heptose--LPS heptosyltransferase 2)
- waaJ (UDP-glucose:(glucosyl)LPS alpha-1,2-glucosyltransferase)
- waaL (O-antigen ligase)
- waaO (UDP-D-glucose:(glucosyl)LPS alpha-1,3-glucosyltransferase)
- waaP (lipopolysaccharide core heptose (I) kinase)
- wbbI (beta-1,6-galactofuranosyltransferase WbbI)
- wbbJ (putative lipopolysaccharide biosynthesis O-acetyl transferase WbbJ)
- wzxC (colanic acid repeat unit flippase)
- wzzB (O-antigen co-polymerase)

Further genes annotated to more specific terms (21):
eptC, galU, gmhA, gutQ, hldE, lpxK, opgE, rfaD, rfbA, rfbX, rffH, waaA, waaB, waaC, waaG, waaQ, waaS, waaY, waaZ, wcaA, yhbX
